Compound: PSORALEN
Species: Homo sapiens
Database: Probes & Drugs

Targets (12):
- ACHE (acetylcholinesterase (Yt blood group)): biochemical pActivity 5.19
- CYP2A6 (cytochrome P450 family 2 subfamily A member 6): biochemical pActivity 6.22
- CYP2C19 (cytochrome P450 family 2 subfamily C member 19): biochemical pActivity 5.4
- CYP2C9 (cytochrome P450 family 2 subfamily C member 9): biochemical pActivity 5.1
- CYP2D6 (cytochrome P450 family 2 subfamily D member 6 (gene/pseudogene)): biochemical pActivity 5.7
- CYP3A4 (cytochrome P450 family 3 subfamily A member 4): biochemical pActivity 4.5
- HSD17B10 (hydroxysteroid 17-beta dehydrogenase 10): biochemical pActivity 4.5
- KDM4E (lysine demethylase 4E): biochemical pActivity 4.5
- LEF: biochemical pActivity 4.9
- MAOA (monoamine oxidase A): inhibitor; biochemical pActivity 4.67
- MAOB (monoamine oxidase B): inhibitor
- NFKB1 (nuclear factor kappa B subunit 1): biochemical pActivity 5.52
